Organism: Homo sapiens
Source: Enrichr library BioPlex 2017
Set type: proteins that physically interact with the named protein or belong to its complex
Resource: http://bioplex.hms.harvard.edu/

Genes (10):
AAGAB, AP1B1, AP2A1, AP2A2, AP2B1, AP2M1, AP2S1, BIN1, BIN2, CLIP4

Gene set: AMPH
